carbidopa
Homo sapiens, DrugCentral

Targets (4):
- LCK (LCK proto-oncogene, Src family tyrosine kinase): pIC50 5.168; kinase
- FYN (FYN proto-oncogene, Src family tyrosine kinase): pIC50 5.428; kinase
- KDM4E (lysine demethylase 4E): pKi 5.7; enzyme
- DDC (dopa decarboxylase): inhibitor; mechanism of action; enzyme
